Organism: Bos taurus
Source: Gene Ontology annotations
Aspect: molecular function
Evidence codes: IBA biological aspect of ancestor; IEA electronic annotation; ISS sequence or structural similarity

Genes annotated directly (5):
- SFXN1 (sideroflexin 1): enables, ISS
- SLC1A4 (solute carrier family 1 member 4): enables, IBA
- SLC36A1 (solute carrier family 36 member 1): enables, IEA
- SLC36A2 (solute carrier family 36 member 2): enables, IBA; IEA
- SLC36A4 (solute carrier family 36 member 4): enables, IEA

GO term: L-alanine transmembrane transporter activity
Enables the transfer of L-alanine from one side of a membrane to the other. L-alanine is the L-enantiomer of 2-aminopropanoic acid.
Identifier: GO:0015180
Parent terms: is a L-amino acid transmembrane transporter activity; is a alanine transmembrane transporter activity
